GO term: CRD-mediated mRNA stability complex
Species: Xenopus laevis
Database: Gene Ontology annotations
Description: A protein complex that binds to, and promotes stabilization of, mRNA molecules containing the coding region instability determinant (CRD). In human, it may consist of IGF2BP1, HNRNPU, SYNCRIP/HNRNPQ, YBX1, and DHX9.
Identifier: GO:0070937
Synonyms: coding-region determinant of instability-mediated mRNA stability complex; coding-region instability determinant -mediated mRNA stability complex
Parent terms: is a intracellular protein-containing complex
Aspect: cellular component
Evidence codes: ISS sequence or structural similarity

Genes annotated directly (1):
- dhx9.L (DEAH-box helicase 9 L homeolog): part of, ISS
